spermatocyte
Homo sapiens, Harmonizome dataset TISSUES Curated Tissue Protein Expression Evidence Scores

A cell giving rise to sperm cells; especially: a cell that is derived from a spermatogonium and ultimately gives rise to four haploid spermatids. (BRENDA Tissue and Enzyme Source Ontology, BTO_0001275)

Set type: tissue
Association: protein-tissue associations by integrating evidence from manual literature curation
Measurement: association by literature curation

Genes (26):
- IZUMO4 (IZUMO family member 4)
- H3C8 (H3 clustered histone 8)
- ATP1B1 (ATPase Na+/K+ transporting subunit beta 1)
- DNAI1 (dynein axonemal intermediate chain 1)
- OR7A10 (olfactory receptor family 7 subfamily A member 10)
- CCIN (calicin)
- ODF1 (outer dense fiber of sperm tails 1)
- H3C10 (H3 clustered histone 10)
- OR7A5 (olfactory receptor family 7 subfamily A member 5)
- H3C12 (H3 clustered histone 12)
- WARS1 (tryptophanyl-tRNA synthetase 1)
- PRM2 (protamine 2)
- H3C7 (H3 clustered histone 7)
- XPA (XPA, DNA damage recognition and repair factor)
- H3C11 (H3 clustered histone 11)
- H3C2 (H3 clustered histone 2)
- SPATA6 (spermatogenesis associated 6)
- H3C1 (H3 clustered histone 1)
- CD46 (CD46 molecule)
- SPACA3 (sperm acrosome associated 3)
- AKAP3 (A-kinase anchoring protein 3)
- AKAP4 (A-kinase anchoring protein 4)
- H3C4 (H3 clustered histone 4)
- H3C6 (H3 clustered histone 6)
- H3C3 (H3 clustered histone 3)
- EXO1 (exonuclease 1)
